Gene set: PMC7567033 F1
Species: Homo sapiens
Database: Enrichr library PFOCR Pathways 2023
Study: PMC7567033
Set type: genes read from a pathway figure of a published paper
Resource: https://pfocr.wikipathways.org/

Genes (16):
- ULK1 (unc-51 like autophagy activating kinase 1)
- PDK1 (pyruvate dehydrogenase kinase 1)
- TP53 (tumor protein p53)
- NF1 (neurofibromin 1)
- RHEB (Ras homolog, mTORC1 binding)
- EIF4EBP1 (eukaryotic translation initiation factor 4E binding protein 1)
- EGFR (epidermal growth factor receptor)
- ATG13 (autophagy related 13)
- ATG101 (autophagy related 101)
- ATG14 (autophagy related 14)
- UVRAG (UV radiation resistance associated)
- TSC2 (TSC complex subunit 2)
- TSC1 (TSC complex subunit 1)
- AMBRA1 (autophagy and beclin 1 regulator 1)
- PTEN (phosphatase and tensin homolog)
- PLP2 (proteolipid protein 2)
